# Estrogen-dependent nuclear events downstream of ESR-membrane signaling

Organism: Homo sapiens
Source: miEAA, miRPathDB Reactome mature

microRNAs (67):
- hsa-miR-34a-5p
- hsa-miR-6885-3p
- hsa-miR-382-3p
- hsa-miR-3157-3p
- hsa-let-7a-3p
- hsa-miR-323b-3p
- hsa-miR-200b-3p
- hsa-miR-451a
- hsa-miR-133b
- hsa-miR-323a-3p
- hsa-miR-206
- hsa-miR-429
- hsa-miR-21-5p
- hsa-miR-2861
- hsa-miR-4524a-5p
- hsa-miR-143-3p
- hsa-miR-200a-3p
- hsa-miR-221-3p
- hsa-miR-224-5p
- hsa-miR-4528
- hsa-miR-30d-3p
- hsa-miR-194-5p
- hsa-miR-4748
- hsa-miR-365a-3p
- hsa-miR-668-3p
- hsa-miR-125a-5p
- hsa-miR-146b-5p
- hsa-miR-376c-3p
- hsa-miR-182-5p
- hsa-miR-152-3p
- hsa-miR-6750-5p
- hsa-miR-138-5p
- hsa-miR-3927-5p
- hsa-miR-5581-3p
- hsa-miR-494-3p
- hsa-miR-4524b-5p
- hsa-miR-448
- hsa-miR-29b-3p
- hsa-miR-30e-3p
- hsa-miR-29a-3p
- hsa-miR-200c-3p
- hsa-miR-146a-5p
- hsa-miR-135a-5p
- hsa-miR-503-5p
- hsa-miR-4464
- hsa-miR-184
- hsa-miR-34a-3p
- hsa-miR-222-3p
- hsa-miR-196b-5p
- hsa-miR-30a-3p
- hsa-miR-4715-5p
- hsa-miR-181a-5p
- hsa-miR-9-3p
- hsa-miR-6822-5p
- hsa-miR-139-5p
- hsa-miR-449a
- hsa-miR-29c-3p
- hsa-miR-708-5p
- hsa-miR-34b-3p
- hsa-miR-155-5p
- hsa-miR-34c-5p
- hsa-miR-550a-3p
- hsa-miR-543
- hsa-miR-4643
- hsa-miR-8080
- hsa-miR-126-3p
- hsa-miR-9-5p
